ionotropic glutamate receptor signaling pathway
Homo sapiens, miEAA, miRPathDB GO Biological process mature

microRNAs (4):
- hsa-miR-214-3p
- hsa-miR-448
- hsa-miR-487b-3p
- hsa-miR-548ad-3p
